Relations of Homo sapiens CYP51A1 in MSigDB transcription factor motif sets, through Pathway Commons

CYP51A1 has its expression controlled by DDIT3; E4F1; SP1 [PMID 8619637, 11394999, 12145339, 15836632, 20149798, 21044070].